# PMC7966680-mmc2.xlsx-CNS-h Signature-Up

Organism: Homo sapiens
Source: Enrichr library Rummagene signatures
Set type: gene sets mined from supplementary tables of open-access papers
Resource: https://rummagene.com/

Labelled up (352):
PIK3CG, TSPYL1, AHNAK, ACTR3B, GLG1, WASHC5, LRP10, KRAS, CNPPD1, ZNF324B, GIMAP5, BTN2A3P, ACYP1, RBX1, POLR3K, LRRC58, AZI2, MED11, DPY30, ANAPC13, CDC25B, HINFP, TMEM33, GIMAP7, NFE2L3,
POLA2, CDK5R1, CPSF2, CCDC174, TREX2, MARCHF7, MBOAT7, SLC41A3, ORMDL2, WWTR1, ING4, RAB10, CLMP, ACTL6A, ZFYVE19, EXOG, HNRNPF, CHD4, ERCC6L2, RRAGC, FBXW5, NAP1L4, MBD1, MAP3K14, CAP1,
USP5, ZNF583, TCF3, GNAL, PPME1, YPEL1, DENND4B, COPB2, GIMAP4, PCNX4, ZMIZ2, MGAT1, NT5DC1, EHD1, RESF1, GNAI2, PEX11B, MAT2B, CDC42EP3, CRIP1, SLC35E3, WDR1, TBCK, SP1, IFI35,
LYPLAL1, KIAA0040, ING2, SLFN5, AIDA, RNF31, URGCP, TNFRSF25, TTC5, SNRNP40, PDIK1L, LRRFIP1, INTS9, TRMT6, LRRC8A, COQ10A, EEF1AKMT1, SOAT1, ATP2B4, CRKL, RSBN1L, RNF130, PHKB, HSPBAP1, CD27,
USP22, CYFIP1, JPT2, TIFA, MED25, CCDC34, ADGRE5, ALKBH1, ARSK, LYSMD4, CHCHD5, ANXA1, LIMS1, NSG1, CBX6, RMND1, ZNF786, BUB3, PDCD10, CNTRL, TMCC1, USP6, SLC38A12, TAGLN2, FANCF,
AP4M1, SLC46A3, IER2, VCP, PRUNE1, TAGAP, RRAGA, ALDH9A1, TUBA1B, FOXN2, KIF5C, PTGES3L-AARSD1, ATP2B1, ZBTB48, VPS35, EZR, AP1G2, SEPTIN11, APLF, TPCN1, DCTN5, ITGB1, RP9, MLLT11, NUP160,
TTC7A, AKR7L, IGSF8, H6PD, RANGRF, MARCKSL1, MSL1, THRAP3, USP21, ZNHIT1, TBC1D4, PSD4, DDX28, CAMTA2, UXS1, NCOA5, DYNC1I2, YPEL3, RASSF7, WBP1L, POLH, NAV1, GON7, RNF113A, C2CD5,
CBLL1, ACD, ZBTB7B, ABCC6, ACVR1C, CBLL2, CBX7, TBC1D14, MICALL1, SLC35A5, MITD1, ZSWIM9, ABCD2, ZNF518B, MSH2, BRD8, GTF2H5, ALG10, ADGRE2, POGK, SLBP, CBR1, ZEB2, ZNF780B, DAXX,
SNX27, NUDT5, AGFG2, ZC2HC1A, BTN2A1, ARMC10, PPP1R12C, TTC9, KLF2, PEX26, SFXN3, CASP6, SFT2D1, FHL3, MID1IP1, SQLE, RIGI, ZNF324, SPOP, TMEM71, GEMIN6, FAM193B, CASP3, HDHD3, ING1,
PRAG1, SHFL, JADE2, ERG28, AAGAB, TMBIM6, SERF1A, SDHAF1, CFLAR, ALG10B, ARL6IP5, DNAAF10, ACTN1, ABITRAM, CDK2AP2, ZNF780A, LBH, MEF2A, WDR46, TYMP, KDM1B, THAP11, AP5B1, SPPL2A, STARD3,
ICE1, DICER1, SERGEF, BRK1, DTX3L, SLC22A5, TMEM64, PRMT2, PATZ1, AKR7A3, TCP11L1, ZNF551, KIAA0930, CASP2, MAD2L1BP, ZFP36L1, MIF4GD, MORC4, PIGC, PRMT6, ZNRF2, AARSD1, TMEM107, DROSHA, PPP2R5B,
GALNT11, ACOX1, ATXN2, TSPYL6, PHF23, SLC35E2A, SERF1B, KLF6, YIPF4, AKR7A2, DDX41, RIN3, E4F1, BTN2A2, INTS6L, CXCR3, FGFBP3, HOPX, CDK9, DBP, PCSK1N, ZSWIM6, EEIG1, AK2, RHOB,
STX7, SESN1, RNF170, MCM7, MIS18A, TRAM2, CCNDBP1, B3GALT4, SERPINB9, CBY1, SIT1, PBXIP1, DAPP1, KIF3A, EIF4E, USP32, SNX4, FCMR, AQP3, DFFA, AP1S2, B4GALT5, SETD6, JAGN1, NSD2,
TRIM35, CD82, QTRT2, VOPP1, ST6GAL1, ITGA4, TADA1, EMP3, SLC35E2B, PPP5C, MEPCE, POU2F2, UBE2O, RRP36, CRIP2, ARFIP2, REV3L, DNLZ, COA6, CKAP2, PPARD, ZNHIT2, DDX23, TIMM8B, RITA1,
SLC25A4, COG8

Study: PMC7966680
